(S)-3-amino-2-methylpropionate:2-oxoglutarate transaminase activity
Homo sapiens, Gene Ontology annotations

Catalysis of the reaction: (S)-3-amino-2-methylpropanoate + 2-oxoglutarate = 2-methyl-3-oxopropanoate + L-glutamate.

Identifier: GO:0047298
Synonyms: (S)-3-amino-2-methylpropionate aminotransferase activity; (S)-3-amino-2-methylpropionate transaminase activity
Parent terms: is a transaminase activity
Aspect: molecular function
Evidence codes: IEA electronic annotation; ISS sequence or structural similarity

Genes annotated directly (1):
- ABAT (4-aminobutyrate aminotransferase): enables, IEA; ISS
